Organism: Bos taurus
Source: Gene Ontology annotations
Aspect: biological process
Evidence codes: IEA electronic annotation; ISS sequence or structural similarity

Genes annotated directly (3):
- A0AAF6YHR7: involved in, IEA
- AQP1 (aquaporin 1): involved in, ISS
- CAPN3 (calpain 3): involved in, ISS

GO term: cellular response to salt stress
Any process that results in a change in state or activity of a cell (in terms of movement, secretion, enzyme production, gene expression, etc.) as a result of a stimulus indicating an increase or decrease in the concentration of salt (particularly but not exclusively sodium and chloride ions) in the environment.
Identifier: GO:0071472
Synonyms: cellular response to ionic osmotic stress; cellular salinity response
Parent terms: is a response to salt stress; is a cellular response to osmotic stress
